# McKusick-Kaufman syndrome

Organism: Homo sapiens
Source: Alliance of Genome Resources disease annotations
Evidence codes: IAGP association of genotype and phenotype

A syndrome characterized by neonatal onset of genitourinary malformations, especially hydrometrocolpos, polydactyly, and, more rarely, heart or gastrointestinal malformations that has material basis in homozygous or compound heterozygous mutation in MKKS on 20p12.2.

Associated genes (1):
- MKKS (MKKS centrosomal shuttling protein): implicated, IAGP

Identifier: DOID:0111255
Synonyms: HMCS; hydrometrocolpos, postaxial polydactyly, and congenital heart malformation; hydrometrocolpos-postaxial polydactyly syndrome; hydrometrocolpos syndrome; MKKS
Parent terms: is a autosomal recessive disease; is a polydactyly; is a congenital heart disease; is a syndrome; is a uterine disease; is a Hydrocolpos; is a Multiple Abnormalities
